mesodermal cell fate specification
Xenopus laevis, Gene Ontology annotations

The cell fate determination process in which a cell becomes capable of differentiating autonomously into a mesoderm cell in an environment that is neutral with respect to the developmental pathway; upon specification, the cell fate can be reversed.

Identifier: GO:0007501
Synonyms: mesoderm cell fate specification
Parent terms: is a cell fate specification; part of mesodermal cell fate commitment
Aspect: biological process
Evidence codes: IMP mutant phenotype

Genes annotated directly (2):
- pnhd.L (pinhead L homeolog): acts upstream of or within, IMP PMID:32859582 | involved in, IMP PMID:32859582
- foxh1.L (forkhead box H1 L homeolog): acts upstream of or within, IMP PMID:10572039
